Organism: Homo sapiens
Source: Harmonizome dataset DisGeNET Gene-Disease Associations
Set type: disease
Association: gene-disease associations curated from genetic association studies
Measurement: genetic association by data aggregation from genome-wide association and other genetic association studies

Genes (11):
ATOH7, COL18A1, HDAC8, KMT2A, LRP5, MARK3, NIPBL, RAD21, SETD5, SMC1A, SMC3

Gene set: Phthisis Bulbi
Atrophy of the eyeball with blindness and decreased intraocular pressure due to end-stage intraocular disease. (Human Phenotype Ontology, HP_0000667)
Link: https://www.disgenet.org/browser/0/1/0/C0271007
